GO term: long-chain fatty acid-CoA ligase activity
Species: Xenopus tropicalis
Database: Gene Ontology annotations
Description: Catalysis of the reaction: a long-chain fatty acid + ATP + CoA = a long-chain fatty acyl-CoA + AMP + diphosphate. A long-chain fatty acid has an aliphatic tail containing 13 to 22 carbons.
Identifier: GO:0004467
Synonyms: long-chain acyl-CoA synthetase activity; long-chain-fatty-acid-CoA ligase activity; long-chain-fatty-acyl-CoA synthetase activity
Parent terms: is a fatty acid-CoA ligase activity
Child terms with annotated genes: arachidonate-CoA ligase activity (6); oleoyl-CoA ligase activity (1)
Aspect: molecular function
Evidence codes: IBA biological aspect of ancestor; IEA electronic annotation

Genes annotated directly: enables, IEA; IBA (6):
acsbg2, slc27a6, slc27a3, acsl3, LOC100494473, slc27a2

Genes annotated directly: enables, IEA (6):
- acsl4 (acyl-CoA synthetase long-chain family member 4)
- acsbg1 (acyl-CoA synthetase bubblegum family member 1)
- acsl5 (acyl-CoA synthetase long chain family member 5)
- acsl6 (acyl-CoA synthetase long chain family member 6)
- acsl1 (acyl-CoA synthetase long chain family member 1 protein)
- slc27a4 (solute carrier family 27 member 4)
